Organism: Homo sapiens
Source: Human Phenotype Ontology gene annotations

Genes with this phenotype in their diseases (14):
- ARMC5 (armadillo repeat containing 5): Cushing syndrome due to bilateral macronodular adrenocortical disease (ORPHA:189427, frequent)
- ATRX (ATRX chromatin remodeler): Cushing disease (ORPHA:96253, frequent)
- BRAF (B-Raf proto-oncogene, serine/threonine kinase): Cushing disease (ORPHA:96253, frequent)
- CDH23 (cadherin related 23): Cushing disease (ORPHA:96253, frequent)
- EPOR (erythropoietin receptor): primary familial polycythemia due to EPO receptor mutation (OMIM:133100)
- GNAS (GNAS complex locus): Cushing syndrome due to bilateral macronodular adrenocortical disease (ORPHA:189427, frequent)
- JAK2 (Janus kinase 2): primary familial polycythemia due to EPO receptor mutation (OMIM:133100)
- KDM1A (lysine demethylase 1A): Cushing syndrome due to bilateral macronodular adrenocortical disease (ORPHA:189427, frequent)
- NR3C1 (nuclear receptor subfamily 3 group C member 1): Cushing disease (ORPHA:96253, frequent)
- SH2B3 (SH2B adaptor protein 3): primary familial polycythemia due to EPO receptor mutation (OMIM:133100)
- TP53 (tumor protein p53): Cushing disease (ORPHA:96253, frequent)
- USP48 (ubiquitin specific peptidase 48): Cushing disease (ORPHA:96253, frequent)
- USP8 (ubiquitin specific peptidase 8): Cushing disease (ORPHA:96253, frequent)
- VHL (von Hippel-Lindau tumor suppressor): Chuvash polycythemia (OMIM:263400)

Phenotype: Plethora
Identifier: HP:0001050
Parent terms: is a Dermatological manifestations of systemic disorders
